Organism: Homo sapiens
Source: Probes & Drugs

Targets (6):
- MAPK1 (mitogen-activated protein kinase 1): biochemical pActivity 4.4
- LMNA (lamin A/C): biochemical pActivity 4.95
- MAPT (microtubule associated protein tau): biochemical pActivity 4.65
- RORC (RAR related orphan receptor C): biochemical pActivity 4.8
- ALDH1A1 (aldehyde dehydrogenase 1 family member A1): biochemical pActivity 4.65
- AMPC: biochemical pActivity 5.35

Compound: WAY-383587
